microRNA set: myelin assembly (GO:0032288)
Species: Homo sapiens
Database: miEAA, GO Annotations indirect mature

microRNAs (58):
hsa-miR-1-3p hsa-miR-122-5p hsa-miR-1233-5p hsa-miR-124-3p hsa-miR-1277-5p hsa-miR-128-3p hsa-miR-140-3p hsa-miR-149-3p hsa-miR-149-5p hsa-miR-190a-3p hsa-miR-204-5p hsa-miR-211-5p hsa-miR-215-3p hsa-miR-216a-3p hsa-miR-2467-3p hsa-miR-2467-5p hsa-miR-25-3p hsa-miR-26b-5p hsa-miR-299-3p hsa-miR-3186-3p hsa-miR-32-5p hsa-miR-34a-5p hsa-miR-3606-3p hsa-miR-363-3p hsa-miR-367-3p
hsa-miR-3681-3p hsa-miR-377-3p hsa-miR-410-3p hsa-miR-4446-5p hsa-miR-4493 hsa-miR-4635 hsa-miR-4648 hsa-miR-4654 hsa-miR-4728-5p hsa-miR-4755-5p hsa-miR-4765 hsa-miR-4769-5p hsa-miR-5006-3p hsa-miR-5011-5p hsa-miR-513a-3p hsa-miR-513c-3p hsa-miR-526b-5p hsa-miR-548c-3p hsa-miR-5589-3p hsa-miR-578 hsa-miR-605-3p hsa-miR-6126 hsa-miR-623 hsa-miR-6773-3p hsa-miR-6778-5p
hsa-miR-6781-5p hsa-miR-6785-5p hsa-miR-6832-3p hsa-miR-6883-5p hsa-miR-7112-5p hsa-miR-760 hsa-miR-92a-3p hsa-miR-92b-3p
